Organism: Homo sapiens
Source: Enrichr library Tabula Sapiens
Set type: marker genes of a cell type
Resource: https://tabula-sapiens-portal.ds.czbiohub.org/

Genes (100):
- ADIRF (adipogenesis regulatory factor)
- ATP5F1E (ATP synthase F1 subunit epsilon)
- B2M (beta-2-microglobulin)
- CCL21 (C-C motif chemokine ligand 21)
- CD9 (CD9 molecule)
- CLDN5 (claudin 5)
- CLU (clusterin)
- EEF1A1 (eukaryotic translation elongation factor 1 alpha 1)
- EFEMP1 (EGF-like fibulin extracellular matrix protein 1)
- EIF1 (eukaryotic translation initiation factor 1)
- FAU (FAU ubiquitin like and ribosomal protein S30 fusion)
- FOS (Fos proto-oncogene, AP-1 transcription factor subunit)
- FTH1 (ferritin heavy chain 1)
- FTL (ferritin light chain)
- GNG11 (G protein subunit gamma 11)
- HLA-A (major histocompatibility complex, class I, A)
- HLA-E (major histocompatibility complex, class I, E)
- HSPA1A (heat shock protein family A (Hsp70) member 1A)
- IFITM3 (interferon induced transmembrane protein 3)
- IGFBP7 (insulin like growth factor binding protein 7)
- ITM2B (integral membrane protein 2B)
- JUN (Jun proto-oncogene, AP-1 transcription factor subunit)
- MMRN1 (multimerin 1)
- MT-ATP6 (mitochondrially encoded ATP synthase 6)
- MT-CO1 (mitochondrially encoded cytochrome c oxidase I)
- MT-CO2 (mitochondrially encoded cytochrome c oxidase II)
- MT-CO3 (mitochondrially encoded cytochrome c oxidase III)
- MT-CYB (mitochondrially encoded cytochrome b)
- MT-ND1 (mitochondrially encoded NADH dehydrogenase 1)
- MT-ND2 (mitochondrially encoded NADH dehydrogenase 2)
- MT-ND3 (mitochondrially encoded NADH dehydrogenase 3)
- MT-ND4 (mitochondrially encoded NADH dehydrogenase 4)
- NACA (nascent polypeptide associated complex subunit alpha)
- NFKBIA (NFKB inhibitor alpha)
- PTMA (prothymosin alpha)
- RACK1 (receptor for activated C kinase 1)
- RPL11 (ribosomal protein L11)
- RPL12 (ribosomal protein L12)
- RPL13A (ribosomal protein L13a)
- RPL14 (ribosomal protein L14)
- RPL15 (ribosomal protein L15)
- RPL18 (ribosomal protein L18)
- RPL18A (ribosomal protein L18a)
- RPL19 (ribosomal protein L19)
- RPL21 (ribosomal protein L21)
- RPL27A (ribosomal protein L27a)
- RPL28 (ribosomal protein L28)
- RPL29 (ribosomal protein L29)
- RPL3 (ribosomal protein L3)
- RPL30 (ribosomal protein L30)
- RPL32 (ribosomal protein L32)
- RPL34 (ribosomal protein L34)
- RPL35A (ribosomal protein L35a)
- RPL36 (ribosomal protein L36)
- RPL37 (ribosomal protein L37)
- RPL37A (ribosomal protein L37a)
- RPL38 (ribosomal protein L38)
- RPL39 (ribosomal protein L39)
- RPL41 (ribosomal protein L41)
- RPL5 (ribosomal protein L5)
- RPL7A (ribosomal protein L7a)
- RPL8 (ribosomal protein L8)
- RPL9 (ribosomal protein L9)
- RPLP1 (ribosomal protein lateral stalk subunit P1)
- RPLP2 (ribosomal protein lateral stalk subunit P2)
- RPS11 (ribosomal protein S11)
- RPS13 (ribosomal protein S13)
- RPS14 (ribosomal protein S14)
- RPS15 (ribosomal protein S15)
- RPS15A (ribosomal protein S15a)
- RPS16 (ribosomal protein S16)
- RPS18 (ribosomal protein S18)
- RPS19 (ribosomal protein S19)
- RPS2 (ribosomal protein S2)
- RPS20 (ribosomal protein S20)
- RPS21 (ribosomal protein S21)
- RPS23 (ribosomal protein S23)
- RPS24 (ribosomal protein S24)
- RPS27 (ribosomal protein S27)
- RPS27A (ribosomal protein S27a)
- RPS28 (ribosomal protein S28)
- RPS29 (ribosomal protein S29)
- RPS3 (ribosomal protein S3)
- RPS3A (ribosomal protein S3A)
- RPS4X (ribosomal protein S4 X-linked)
- RPS6 (ribosomal protein S6)
- RPS7 (ribosomal protein S7)
- RPS8 (ribosomal protein S8)
- RPS9 (ribosomal protein S9)
- S100A10 (S100 calcium binding protein A10)
- S100A6 (S100 calcium binding protein A6)
- TFF3 (trefoil factor 3)
- TFPI (tissue factor pathway inhibitor)
- TIMP3 (TIMP metallopeptidase inhibitor 3)
- TMSB10 (thymosin beta 10)
- TMSB4X (thymosin beta 4 X-linked)
- TPT1 (tumor protein, translationally-controlled 1)
- UBA52 (ubiquitin A-52 residue ribosomal protein fusion product 1)
- VIM (vimentin)
- ZFP36 (ZFP36 zinc finger CCCH-type)

Gene list: Tongue-endothelial Cell Of Lymphatic Vessel
